# dorsal-ventral

Organism: Caenorhabditis elegans
Source: WormBase anatomy annotations

dorsal-ventral axis

Genes expressed here (1):
- mab-5 (Homeobox protein mab-5): WBPaper00041419

Identifier: WBbt:0005770
Parent terms: is a axis
